UCUCAAG
Homo sapiens, miEAA, miRBase Seed family mature

microRNAs (2):
hsa-miR-513c-5p hsa-miR-514b-5p
